Organism: Homo sapiens
Source: Harmonizome dataset ChEA Transcription Factor Targets
Set type: transcription factor
Association: target gene-transcription factor associations from low-throughput or high-throughput transcription factor functional studies
Measurement: association by data aggregation

Genes (1491):
ABCB1, ABCB4, ABCB5, ABCC10, ABCD1, ABHD12B, ABHD13, ABHD3, ABHD4, ABLIM2, ACBD6, ACER1, ACKR3, ACOX3, ACP6, ACSBG2, ACTA2, ACTR2, ADAD1, ADAM12, ADAM23, ADAM30, ADAMTS1, ADAMTS12, ADAMTS18,
ADAMTS2, ADAMTS5, ADARB2, ADAT1, ADCY2, ADCY8, ADCYAP1R1, ADD3, ADGRD1, ADGRF1, ADGRF2P, ADGRF5, ADI1, ADK, ADM, AFAP1, AFF2, AGA, AGER, AGK, AGPS, AGT, AGTPBP1, AHI1, AKAP13,
AKAP4, AKAP7, AKIRIN1, AKR1B1, AKTIP, ALDH1B1, ALDH8A1, ALDH9A1, ALG10, ALG10B, ALK, ALPK2, AMPD3, AMT, AMY1B, AMY1C, AMZ1, ANGPTL1, ANKRD10, ANKRD30B, ANO2, ANTXR2, ANXA10, AP1S1, AP3M1,
AP4S1, APBA2, APCDD1, APEH, APOA5, APOH, APOLD1, AQP1, ARF6, ARG1, ARHGAP10, ARHGAP24, ARHGAP28, ARHGEF1, ARL14EP, ARL6IP6, ARSI, ARSJ, ARV1, ARVCF, ASAP1, ASB3, ASIC2, ASTN2, ATCAY,
ATF7IP2, ATL1, ATMIN, ATP1A3, ATP23, ATP5F1C, ATP6V1C2, ATP6V1E1, ATP6V1E2, ATP8A2, ATP8B1, AUTS2, AXIN2, AZU1, B3GALT5, B3GALT5-AS1, B3GAT2, B3GNT3, B4GALNT3, BACE2, BAIAP2L1, BANP, BARX1, BASP1, BCAP31,
BCCIP, BCL2L13, BCL3, BCL6, BCL9, BCLAF1, BCLAF3, BCO1, BDP1, BID, BLVRA, BMAL2, BMP15, BMP2K, BMP3, BMP8A, BMS1, BRAF, BRAT1, BRI3, BRINP1, BRINP3, BRK1, BSN, BTBD9,
BUD13, C10orf90, C15orf32, C1D, C1orf198, C1orf21, C21orf91, C2orf66, C4orf36, C5orf15, C7orf25, C7orf33, C9, C9orf153, CA10, CACNG1, CACNG4, CACNG5, CADM1, CALN1, CAMK1D, CAMK2A, CAMP, CANX, CAPN13,
CAPN2, CAPN9, CAPS, CARTPT, CATSPERB, CAVIN2, CBLC, CBR4, CCDC14, CCDC167, CCDC185, CCDC3, CCDC38, CCDC68, CCDC77, CCDC88A, CCDC91, CCL11, CCL2, CCL7, CCNB3, CCND1, CCNL1, CCR7, CCT8L2,
CD109, CD180, CD2AP, CD44, CD52, CD74, CD9, CDC123, CDC20B, CDC25A, CDC42EP3, CDC45, CDC50A, CDCA7L, CDH10, CDH12, CDH18, CDH6, CDH9, CDK12, CDK13, CDK8, CDKN1A, CDKN1B, CDKN2C,
CDS1, CDS2, CDX1, CDYL2, CEBPD, CELF2, CELF4, CELSR1, CENPN, CEP112, CEP170, CEP70, CERK, CERS1, CFAP36, CFAP58, CGA, CHAC2, CHCHD2, CHCHD3, CHD1L, CHMP1B, CHODL, CHRFAM7A, CHRM3,
CHST12, CIITA, CILK1, CLCN5, CLDN1, CLDN18, CLDN5, CLDND1, CLIP4, CLUH, CMC2, CMIP, CMTR1, CNBD1, CNIH3, CNIH4, CNKSR2, CNNM1, CNTN3, CNTNAP2, CNTNAP4, COA1, COCH, COL12A1, COL22A1,
COL4A1, COL4A2, COL6A3, COLEC10, COLEC12, COLGALT1, COMP, COMT, COPE, COPS8, COX11, COX7A2, COXFA4, CPE, CPEB4, CPLANE2, CPLX1, CPNE5, CPNE8, CPO, CPT1A, CREB1, CRIM1, CRLF1, CRTC1,
CRYBG2, CSPG5, CSRP2, CTAGE1, CTDSP2, CTHRC1, CTNNA2, CUL1, CYBA, CYP1B1, CYRIB, CYYR1, DAB2, DAG1, DAOA, DAPK1, DAPK3, DAZL, DCAF10, DCAF13, DCAF16, DCAF4L2, DCLK2, DCSTAMP, DCT,
DCTD, DDX49, DEDD2, DEFB110, DEFB112, DEFB113, DEFB115, DEFB116, DEGS1, DEK, DEPDC1B, DET1, DEXI, DGCR8, DGKK, DGKQ, DGLUCY, DHDDS, DHX29, DHX30, DHX32, DIAPH3, DIO3, DIP, DLEU7,
DLK2, DNAH11, DNAH7, DNAJC6, DOCK1, DPPA5, DPYS, DPYSL3, DRC11, DRD1, DROSHA, DSCAM, DSCR10, DSCR4, DSCR8, DUSP13B, DUSP29, DUSP5, DYNC1H1, DYNLRB2, DYNLT5, DYRK1A, DZIP1L, E2F3, E2F7,
ECHDC3, EDEM3, EDNRA, EEA1, EEF1A1, EEF2, EFHB, EFHC2, EFNA5, EFNB2, EHD3, EIF1AX, EIF2AK3, EIPR1, ELAVL4, ELOVL5, ELOVL7, ELP2, ELP6, EMC3, EMP2, ENAH, EOGT, EOLA1, EPAS1,
EPB41L2, EPS15, EPS8L1, ERC1, ERCC8, ERGIC2, ERLEC1, ERVMER61-1, ESCO1, ESM1, ESYT3, ETAA1, ETFDH, ETS1, EXO1, EXOC4, EXOSC3, EXT1, EZH2, F9, FAF1, FAIM, FAM120A, FAM124A, FAM135B,
FAM182A, FAM20B, FAM221A, FAM27E5, FAM3B, FAM50B, FAM78B, FAM89A, FANCD2, FANCD2OS, FANK1, FAR2, FARP1, FAS, FASLG, FASTKD2, FASTKD3, FBXL14, FBXL17, FBXL20, FBXO28, FBXO31, FBXO42, FBXO9, FBXW12,
FBXW7, FCAR, FCGR1BP, FCHO1, FER, FEZ2, FGF13, FGF18, FGF19, FGF5, FHL3, FHOD3, FKTN, FLI1, FLJ16124, FLJ40288, FLJ41170, FLJ45743, FLJ46010, FMN2, FMNL2, FMO5, FMR1, FMR1NB, FNDC8,
FNTA, FOLH1, FOXC2, FOXG1, FOXL1, FOXL2, FSHB, FSHR, FSTL4, FSTL5, FYB1, FZD10, G2E3, GAB2, GAB4, GABRA5, GABRB3, GABRG3, GABRP, GAGE1, GAK, GALNT13, GALNT14, GALNT17, GAN,
GAPT, GAS1, GATA3, GATA6, GATB, GCM1, GDAP2, GDF1, GGTLC2, GHRHR, GJA10, GJA5, GJA8, GJB7, GJC1, GK2, GLCCI1, GLI3, GLIS3, GLO1, GLT1D1, GNA12, GNAL, GNAZ, GOLGA8G,
GOLM1, GOT1, GP1BB, GP6, GPC3, GPC4, GPC5, GPC6, GPD2, GPHRA, GPR101, GPR12, GPR151, GPR19, GPR34, GPR37, GPR39, GPR68, GPR82, GPX5, GREB1L, GREM2, GRIK5, GRIN2A, GRM6,
GSDMC, GSDME, GSG1L, GSTA3, GSTA4, GSTA5, GSTP1, GTF3C1, GTF3C3, GUSBP4, GZMA, GZMK, HAO2, HBA1, HBA2, HBM, HBQ1, HBS1L, HBZ, HECW1, HECW2, HEMK2, HERC2, HEY1, HEYL,
HNF4G, HNRNPD, HNRNPDL, HNRNPH1, HNRNPK, HOMER3, HOOK3, HOXD1, HOXD3, HPCAL1, HRH2, HS6ST2, HSD17B2, HSP90AA1, HSP90AA2P, HSPA4, HSPB8, HTR1B, HTR1E, HTRA3, HYAL4, HYCC1, ICA1, ID2, ID4,
IDH3G, IDI1, IDI2-AS1, IDS, IDUA, IER5, IFIT1, IFIT1B, IFIT5, IGFBP4, IGFBPL1, IGHMBP2, IL17C, IL17RA, IL2, IL20RB, IL21R, IL4R, IL6, IL7, IMPDH1, IMPG1, ING1, INHBA, INPP5B,
INSL3, IPO5, IQCE, IRAK1BP1, IRX3, IRX5, IRX6, ISCA1, ITGA2, ITGB5, ITIH2, ITPRID1, JAK3, JAKMIP1, JAKMIP2, JAM2, KALRN, KARS1, KAT2B, KAT6B, KATNIP, KBTBD8, KCNA4, KCNA5, KCNAB1,
KCNC4, KCNF1, KCNH8, KCNIP1, KCNIP4, KCNJ12, KCNJ3, KCNJ6, KCNK9, KCNMB1, KCNQ3, KCNQ5, KCNRG, KCNV2, KCTD21, KDM1B, KHDC1, KHDC3L, KHDRBS2, KHDRBS3, KIAA1328, KIDINS220, KIF18A, KIF20B, KIF21A,
KIF2B, KIN, KLF14, KLF4, KLF7, KLHDC2, KLHL2, KLHL22, KLHL25, KLHL26, KLHL42, KLK10, KNL1, KRT222, KSR1, L3MBTL3, L3MBTL4, LAMA1, LAMTOR5, LBH, LBR, LCLAT1, LCORL, LEP, LEPR,
LEPROT, LFNG, LGALS9, LGSN, LHCGR, LHX4, LIG4, LIN28A, LINC00299, LINC02912, LINC03124, LMBR1, LOC284009, LOC338797, LOC389199, LOC401052, LOC401296, LOC401357, LOC401410, LOC402715, LOC440570, LOC642980, LOX, LOXL4, LPP,
LRATD2, LRBA, LRGUK, LRIG1, LRIG3, LRP10, LRRC4, LRRC73, LRRFIP1, LRRTM1, LTBP1, LTBP3, LTC4S, LTN1, LTO1, LYPD1, MAB21L2, MACF1, MACIR, MAD1L1, MAF, MAL, MALT1, MAML1, MAN2B2,
MAOA, MAOB, MAP1B, MAP1LC3B, MAP1LC3C, MAP1S, MAP2K3, MAP4K5, MAPK1, MAPK10, MATK, MBNL2, MCCC2, MCF2, MCM10, MCOLN1, MDGA1, MDH1B, MED1, MED15, MED21, MED27, MED30, MEIS1, MEP1A,
METAP2, METTL15, METTL16, MGAT4B, MIB1, MISP, MKLN1, MLLT1, MLPH, MMP14, MMP16, MNT, MOCOS, MOCS2, MON1B, MPLKIP, MR1, MRFAP1, MRGPRD, MRGPRF, MRM2, MRPL21, MRPL32, MRPL39, MRPL42,
MRPL46, MRPL52, MRPS11, MRPS27, MRPS33, MRPS35, MSMO1, MST1, MSX2, MTCL1, MTFR2, MTHFSD, MTIF2, MTO1, MTRR, MTX2, MVD, MXI1, MYB, MYC, MYCBP, MYEOV, MYF6, MYLK, MYO10,
MYO6, MYT1L, NAA35, NABP1, NADK2, NAPG, NARS1, NARS2, NAV3, NBN, NBPF10, NBPF4, NCAM2, NCAPG, NCK1, NCOR1P1, NCR1, NDP, NDST3, NDST4, NDUFS5, NDUFV1, NDUFV2, NECAP2, NEDD4L,
NEIL3, NEMF, NEUROD2, NEUROD6, NFE2L2, NHLRC1, NIBAN1, NIBAN3, NICN1, NIN, NINJ2, NIPAL1, NIPBL, NKIRAS1, NKX2-3, NKX6-1, NLE1, NLRP2, NLRP7, NME6, NMRK2, NOL10, NOM1, NOTCH2, NPM1,
NPR3, NPRL3, NPTX2, NPY, NPY1R, NR3C2, NR4A2, NRXN1, NSG2, NSMCE2, NSMCE3, NT5E, NTF3, NTN4, NTNG1, NTNG2, NTRK2, NTRK3, NUBP1, NUDT1, NUDT10, NUDT12, NUDT4, NUDT5, NUDT8,
NUP155, NVL, NXPE2, NXPE4, NXPH1, OCA2, OCIAD1, ODC1, OGFRL1, OLFM4, OPTN, OR11H1, OR2B3, OR2W1, OR4A47, OR4A5, OR4C12, OR4C13, OR4C3, OR5H2, OR5K1, OR5K2, OR5K3, OR5K4, OSBPL3,
OSBPL8, OSBPL9, OSGIN2, OVCH1, OXA1L, OXGR1, OXNAD1, P3H2, PABPC4, PACRGL, PAFAH1B1, PAGE1, PAGE4, PALLD, PALM, PALS2, PANK1, PAPPA, PAQR3, PAWR, PCDH17, PCDH20, PCDH9, PCGF3, PCNA,
PCP2, PCP4, PDE4B, PDE4D, PDE7B, PDGFRB, PDIA4, PDIA6, PDZRN3, PEBP1, PEX2, PEX26, PFKP, PGAP1, PHF14, PHF2, PHF6, PHIP, PHKG1, PI4KA, PIAS4, PIEZO2, PIK3C3, PIK3CB, PIK3R1,
PIWIL1, PKD1L2, PKIA, PKP2, PLA2G4A, PLAC4, PLAU, PLCG2, PLCL2, PLD5, PLEKHF1, PLEKHG6, PLK2, PLXNA4, PLXNB1, PLXNB3, PNCK, PNPLA6, PNPT1, PODXL, POGK, POP4, POT1, POTEA, POU2F2,
POU3F1, POU4F2, POU4F3, PP2D1, PPFIBP1, PPID, PPIL2, PPIP5K2, PPM1F, PPP1R12A, PPP1R17, PPP1R1B, PPP2R2B, PPP2R2C, PPP2R5C, PPP4R2, PPP4R3A, PPP4R3B, PRAME, PRC1, PRCP, PRDM8, PRDM9, PRG2, PRIM2,
PRKAA1, PRKCA, PRKCE, PRKD1, PRKD3, PRKDC, PRKG2, PRLH, PRMT6, PRND, PRNT, PROSER2, PRP4K, PRRT3, PRSS12, PRSS48, PSMA2, PSMG3, PTBP1, PTCD2, PTGER4, PTGS2, PTHLH, PTP4A1, PTPDC1,
PTPN13, PTPN23, PTPRM, PTX3, PUM3, PXDC1, PXDN, PYGL, QPCT, QSOX1, RAB12, RAB17, RAB1A, RAB20, RAB23, RAB27B, RAB31, RAB36, RAB3C, RAB5A, RABAC1, RAD23B, RAD51D, RAD52, RALGPS2,
RAMP1, RAN, RANBP1, RANBP17, RANBP3, RANBP3L, RAP1GAP2, RAP2A, RAPGEF1, RASGEF1B, RASGRP3, RASSF2, RAX2, RBBP8, RBL2, RBM15, RBM28, RBM33, RBMX, RDH13, REG1A, REG1B, REG3A, REP15, RET,
RFTN1, RFX2, RFX3, RGS18, RGS21, RGS9, RHBDL2, RHOQ, RIMBP2, RIMS1, RIMS2, RIPK2, RIT2, RMDN2, RMI1, RNASEH2B, RNF11, RNF113B, RNF123, RNF141, RNF144A, RNF144B, RNF2, RNF32, RNF6,
ROBO1, ROBO2, ROCK1, ROPN1, RPA3, RPIA, RPL15, RPL7P35, RPRM, RPS27A, RPS3A, RPS6KA3, RPS6KA5, RRAGC, RRM2, RSAD2, RSPH14, RUFY1, RUNDC3B, RWDD2B, RXFP3, RYR2, S100P, SAMD12, SAMD3,
SATB1, SAV1, SAXO5, SBDS, SBF2, SBK1, SCAND3, SCAP, SCARF2, SCFD1, SCLY, SCYL1, SDCCAG8, SEC24D, SEC61A2, SEMA5A, SENP6, SEPTIN5, SERPIND1, SERPINE1, SETX, SF3A3, SFSWAP, SFXN1, SGIP1,
SGO1, SGSM2, SH3D19, SH3TC1, SHB, SHH, SHISA2, SHQ1, SHROOM4, SIX3, SKP1, SLC10A4, SLC10A6, SLC10A7, SLC15A4, SLC16A12, SLC16A4, SLC16A7, SLC17A5, SLC1A3, SLC22A23, SLC23A2, SLC25A24, SLC25A32, SLC25A40,
SLC25A45, SLC25A51, SLC26A1, SLC28A3, SLC30A5, SLC30A8, SLC35B4, SLC35G2, SLC35G6, SLC39A10, SLC39A6, SLC6A17, SLC6A7, SLC6A8, SLC71A2, SLC7A7, SLCO3A1, SLFN11, SLFN5, SLIT2, SLITRK1, SLITRK2, SLITRK5, SLITRK6, SMARCA2,
SMARCC1, SMARCE1, SMPX, SNCAIP, SND1, SND1-IT1, SNRPD1, SNRPF, SNX14, SNX2, SNX24, SNX8, SORCS1, SORCS2, SORCS3, SOX14, SP4, SP8, SPACA3, SPAG17, SPAM1, SPATA21, SPOCK3, SPRED2, SPRYD7,
SQSTM1, SRBD1, SREK1, SRFBP1, SRP9, SRPK3, SRRM4, SSBP1, SSR3, ST3GAL1, ST8SIA2, ST8SIA3, STAC2, STARD3, STK17A, STK17B, STK31, STK32A, STK38L, STMN2, STRN3, STX2, STX6, STXBP2, SUB1,
SUCLG1, SUCLG2, SUDS3, SUGCT, SV2B, SWAP70, SWT1, SYNCRIP, SYT1, SYT10, SYT4, SZRD1, TADA1, TAFA1, TAFA2, TAFA4, TAFA5, TAL2, TANGO2, TAOK3, TARS1, TAS2R1, TAS2R3, TBC1D22A, TBC1D5,
TBX1, TBX15, TC2N, TCERG1, TCF4, TCF7, TCOF1, TDRD3, TEC, TEKT4, TERF2IP, TEX35, TFAP2B, TFAP2D, TFDP3, TGDS, THOC1, TIPARP, TJAP1, TJP1, TLL1, TLR4, TLX3, TMCO1, TMEFF2,
TMEM106B, TMEM121B, TMEM130, TMEM132B, TMEM132D, TMEM154, TMEM175, TMEM184C, TMEM200A, TMEM230, TMEM248, TMEM38B, TMEM59L, TMEM98, TMF1, TMPRSS15, TMTC1, TNC, TNFRSF11B, TNFRSF1A, TNFRSF21, TNFSF13B, TNS4, TOM1L1, TOMM7,
TOP2A, TOP3B, TP53, TP53BP2, TP53TG3, TP63, TPCN2, TPGS2, TPK1, TPMT, TPO, TPRG1, TRAM1L1, TRAPPC12, TRIB1, TRIM13, TRIM27, TRIM32, TRIM9, TRMT1L, TRMT2A, TRRAP, TSLIG3A, TTC13, TTC29,
TTC33, TTF1, TTYH3, TUBA8, TUBB2A, TUBB2B, TUT7, TXK, TXNDC2, TXNL1, TXNRD2, TYW1, UBE2E1, UBE2E2, UBE2F, UBE2N, UBL4B, UBXN11, UCK1, UCK2, UFD1, UGT8, ULK4P2, UMPS, UNC45B,
UNG, UPF1, UQCRFS1, USP12, USP14, USP15, USP18, USP26, USP44, UTP11, UTP18, VAPA, VAV3, VCL, VCPKMT, VDAC1, VEGFC, VEPH1, VGF, VLDLR, VMAC, VPREB1, VPS26C, VPS33B, VWF,
WARS2, WASF3, WASHC5, WASL, WDFY3, WDR20, WDR26, WDR3, WDR37, WDR64, WDR7, WDR70, WEE1, WFS1, WNK1, WRAP53, WSB1, WSB2, WWC2, XAB2, XKR3, XPNPEP1, XPO6, XPR1, YIPF3,
YPEL1, YPEL5, ZAR1, ZC2HC1A, ZC3H18, ZCCHC10, ZCCHC14, ZDHHC17, ZFAND3, ZFAT, ZFHX4, ZFPM1, ZIC3, ZNF107, ZNF138, ZNF143, ZNF169, ZNF254, ZNF267, ZNF280A, ZNF311, ZNF318, ZNF337, ZNF33A, ZNF33B,
ZNF354C, ZNF358, ZNF37A, ZNF385D, ZNF425, ZNF462, ZNF474, ZNF519, ZNF532, ZNF574, ZNF589, ZNF680, ZNF683, ZNF786, ZP4, ZPR1

Gene list: JUN
jun proto-oncogene. This gene is the putative transforming gene of avian sarcoma virus 17. It encodes a protein which is highly similar to the viral protein, and which interacts directly with specific target DNA sequences to regulate gene expression. This gene is intronless and is mapped to 1p32-p31, a chromosomal region involved in both translocations and deletions in human malignancies. [provided by RefSeq, Jul 2008] (NCBI Entrez Gene Database, 3725)
Link: http://www.ncbi.nlm.nih.gov/gene/3725
